Organism: Homo sapiens
Source: Gene Ontology annotations
Aspect: molecular function
Evidence codes: IDA direct assay

Genes annotated directly (1):
- CD160 (CD160 molecule): enables, IDA PMID:11978774; IDA PMID:12486241; IDA PMID:9973372

Complexes and other annotated entities (1):
- CD8alpha-beta complex: enables, IDA PMID:17145893

Further genes annotated to more specific terms (2):
- CTSH (cathepsin H)
- KLRD1 (killer cell lectin like receptor D1)

GO term: activating MHC class I receptor activity
Combining with a MHC class I protein complex to mediate signaling that activates a lymphocyte.
Identifier: GO:0032397
Parent terms: is a MHC class I receptor activity
Child terms with annotated genes: HLA-A specific activating MHC class I receptor activity (2)
